# beta-glucan biosynthetic process

Organism: Escherichia coli K-12
Source: Gene Ontology annotations
Aspect: biological process
Evidence codes: IBA biological aspect of ancestor; IDA direct assay; IMP mutant phenotype

The chemical reactions and pathways resulting in the formation of beta-glucans.

Genes annotated directly (2):
- opgD (glucans biosynthesis protein D): involved in, IBA
- opgG (osmoregulated periplasmic glucans biosynthesis protein G): acts upstream of or within, IDA PMID:6238027; IMP PMID:6365896 | involved in, IBA

Further genes annotated to more specific terms (4):
- bcsA (cellulose synthase catalytic subunit)
- bcsC (cellulose synthase outer membrane channel)
- opgH (osmoregulated periplasmic glucans biosynthesis protein H)
- yhjR (PF10945 family protein YhjR)

Identifier: GO:0051274
Synonyms: beta-glucan anabolism; beta-glucan biosynthesis; beta-glucan formation; beta-glucan synthesis
Parent terms: is a glucan biosynthetic process; is a beta-glucan metabolic process
Child terms with annotated genes: cellulose biosynthetic process (4)
